# Fibroblasts, Oral

Organism: Homo sapiens
Source: singleCellBase
Tissue: Oral

Markers, PMID 32094336 (6):
PDPN COL1A2 DCN FAP COL3A1 COL6A1

Papers: High expression of ACE2 receptor of 2019-nCoV on the epithelial cells of oral mucosa
